# EMX1

Organism: Homo sapiens
Source: Harmonizome dataset Pathway Commons Protein-Protein Interactions
Set type: interacting protein
Association: protein-protein associations from low-throughput or high-throughput protein-protein interaction data
Measurement: association by data aggregation

empty spiracles homeobox 1.  (NCBI Entrez Gene Database, 2016)

Genes (7):
ALX4, ELK1, GTF2A1L, HOXA10, POLR2D, PRDM4, TP63

Link: http://www.ncbi.nlm.nih.gov/gene/2016
